MYT1L (myelin transcription factor 1 like)
Homo sapiens, ChEA3 tissue library, endocrine glands

Content: genes co-expressed with the factor in samples of this tissue

Co-expressed genes (300):
DAMA-236L13.20, ZNF492, ELOCP33, DUXAP7, DADB-127H9.10, GMEB1, TUBBP1, CCDC157, RP11-382D8.5, ZNF90P1, HSD17B2, KLRG1, RP11-280O24.3, ZNF321P, SCML4, MRPL14, RP11-69M1.3, TRPM8, UTS2B, HNRNPA1P40, TBPL2, RP11-745A24.2, ACTG1P17, CA14, C4BPA,
RP11-522B15.6, MTX1, CTD-2545G14.7, MYB, RP11-606M12.1, MSANTD1, RP11-560G2.2, RP11-209A2.1, DCC, ADGRG4, CACNA1F, CYP4F22, KCNC2, CTD-2301A4.1, GOLGA6L22, RP3-370M22.8, RP11-254B13.4, ENTREP3, TACR2, CACNA1G, LYSET, CHRM2, RP11-15G8.1, ZNF584, GGTA1P,
VMAC, ALDH8A1, CTC-512J14.7, CD180, GCC1, RP11-353H3.1, ZDHHC12, TNIP3, FAM174C, CSNK2B, SCHIP1, CXorf38, RP11-475C16.1, RP11-404O13.4, GADD45G, KIAA2012, NUCLEOLINP1, TLR6, SRRD, B9D1, GPR12, TBC1D27P, MICOS13, RP11-503N18.5, DHRS7B,
RP11-386I23.1, RPSAP15, MTCO1P14, DNASE1L3, PPP1R14A, FXN, TMEM156, ZNF660, CHL1, MRPS9, NDUFA8, MYOZ3, CTD-2184D3.1, RTL8C, SYT9, AC006386.1, AC012005.1, ICA1L, CHEK2, RASL10B, RP11-465B22.3, SPRYD7, GRIA3, GFRAL, SLC38A9,
RP11-124D2.7, SLC23A3, RNASEH2C, ZNF396, WASH2P, COMMD3, FAM216A, ATP1B4, PHKG2, CTD-2062F14.2, FDPSP8, TMPRSS3, OAS1, BCL2L15, ZNF425, MRPL24, HMGB1P39, SYT17, CCDC167, ZNF169, PIGW, RP11-134G8.6, HFE, TFIP11, CA5A,
MTRNR2L7, ZNF215, RIMKLA, CD2BP2, ZNF18, ASB18, ZNF684, OSTC, TMEM67, RP11-270M14.1, RPL13P2, SLC61A1, PSMA1, CFAP97D1, NDN, DECR2, B3GNT4, DCAKD, TRIM34, SAMD15, SNRPA1, NPAS3, RPL29P19, ZNF404, IAPP,
DHX29, AURKAIP1, AC073065.3, KRT18P59, CACNB4, STAC2, OSBPL6, SELENOH, METTL8, STMND1, NDUFAF3, BEND2, DGUOK, PITPNA, P4HA3, HDHD5, WASL, A1BG, SEC14L3, RPL23AP82, CTD-3035D6.1, EFCAB12, NOS1, C4BPB, LYRM7,
DPY19L2P2, WDR89, SCAND2P, MIS12, ZC3H12B, CORO7, USP38, TNFRSF17, RPL13P12, RP5-994D16.11, GPALPP1, ARMH4, POU5F1, SLC30A10, ZNF774, ACSS2, HDAC4, MTCO2P12, GADL1, HYLS1, SIGLEC11, ZNF493, NWD1, MRE11, NSUN5P2,
ZNF7, NFKB1, POLN, OPRK1, ANKUB1, ANKRD62, NALF1, SH2D3A, MOV10L1, COL21A1, GABRA2, CTD-2192J16.15, WDR54, RP11-10O17.1, KLF4, PDE4C, CTSW, RNF125, ERI3, COMMD3-BMI1, TP53I13, RP11-352E6.2, ROCK1P1, TMIGD2, CTD-2026D20.3,
RPLP0P2, PRR19, RP11-425L10.1, TEDDM1, NAALADL2, FLAD1, DNAJC24, RP1-283E3.4, ARSB, NGEF, FAM204A, SSR2, RP11-848P1.9, ERVMER34-1, GPR173, AMPD3, EXO5, EXTL3, DHODH, ZNF780A, NUDT6, ALKBH4, PHF20, ZNF573, CCDC107,
BGN, HSD3B7, RPSAP75, RRM2, UQCRHL, CFAP74, USP6, RALBP1, TMA7, EPHA10, C10orf143, PLXDC1, ADD2, PAG1, EIF4E2, DLEU1, RFX2, TBCCD1, ARMC10, CASS4, TIMM21, SBSPON, ZNF829, GABRA3, DNAJC7,
ZNF707, TFR2, HAUS8, CCDC51, RP11-24B13.2, HYPK, FABP2, RP5-928E24.4, WDR12, L1TD1, SYTL4, ST3GAL2, SPAAR, CMTM7, ZNF385C, SARDH, ZFP92, TXN2, ZNF284, RP11-484L7.1, NKIRAS2, GINS4, NVL, GNG5, AC129778.2
